Organism: Homo sapiens
Source: GenCC gene-disease validity submissions

Genes (1):
- WLS (Wnt ligand secretion mediator): limited (autosomal recessive, Ambry Genetics); strong (autosomal recessive, Labcorp Genetics (formerly Invitae)) PMID:34587386; strong (autosomal recessive, PanelApp Australia) PMID:34587386

Disease: Zaki syndrome
Identifier: MONDO:0859209
